ZFP92 (ZFP92 zinc finger protein)
Homo sapiens, ChEA3 tissue library, lung

Content: genes co-expressed with the factor in samples of this tissue

Co-expressed genes (300):
OR8T1P, RP11-481L19.2, RP11-481L19.3, AC073464.7, CYP4A26P, CLDN34, KIAA0040, GRIFIN, PGBD4P3, AC007272.3, DEFB109B, RP13-210D15.4, RP13-228J13.10, OR10AB1P, RP11-741G21.1, BMS1P21, RP11-402G3.5, GPR79P, OR5BK1P, SIGLEC22P, AC131097.4, XX-FW81066F1.2, RP11-84A14.6, CTC-312O10.2, RP11-131M6.1,
FXYD6-FXYD2, OR2A42, OR6U2P, BMS1P3, RP11-508N22.9, LGALS9DP, OR5E1P, BCRP1, OR5BT1P, RP11-403I13.4, RP1-172H20.4, HCG22, RP11-848G14.2, MED28P8, MRPL35P3, RP11-403I13.9, RP11-672F9.1, RP11-586K12.13, FAM238A, RP11-106M3.2, AC007283.4, RP11-303G3.6, RP5-937E21.8, NIPA2P1, AC055876.1,
CTD-2285G11.1, RP11-15B24.3, PLGLA, AC005779.2, PTP4A1P6, AC004381.8, TRIM26BP, RP11-727A23.8, SPATA20P1, NUP210P3, REG3G, IFITM4P, OR52H2P, FAM25BP, FAM74A3, OOSP1, SPINK7, GPAA1P1, CCL27, OR2A1, RP11-403P17.5, RP11-113C12.4, ENPP7P5, COX7BP2, PFN1P4,
RP11-690I21.3, OR7E101P, AGAP13P, CTC-250P20.2, GS1-124K5.8, RP11-644F5.15, RP3-511B24.5, FAM25A, RPL23AP34, CCDC196, RP11-231C14.6, RP11-613H2.1, OR5BA1P, RP11-477J21.2, RP11-166N6.3, OR52V1P, LAP3, ENPP7P7, CYP2G1P, BP-2171C21.2, RHOXF1P1, AC009120.3, ACSM5P1, GOLGA8M, RP13-210D15.9,
YTHDF3, KRT18P60, MBL3P, PDZK1P1, AL450992.6, RP11-23J9.7, ETDB, AC093063.2, AC018804.6, RP11-506K19.1, RP11-1281K21.2, AQP2, RP11-100G15.12, RP13-644M16.4, C14orf180, OR6E1P, RP11-382B18.5, RP11-346J10.2, RP11-605P22.1, KRTAP5-2, AC213203.1, RP11-402G3.3, LY6L, RP5-1173I20.1, BMS1P7,
CSPG4P5, RP11-141C7.2, ENPP7P4, AC073135.8, CICP6, RP11-368M16.7, RP11-343C2.9, RP11-266K4.1, AC010642.2, DPPA2P4, CTD-2649C14.1, RP11-274B21.13, RP11-157L3.6, RP11-752G15.4, RP11-343C2.7, RP11-645C24.4, LINC02881, CTD-2313N18.7, RP11-192N10.2, AC090774.2, PPP1R2P4, KRT8P47, MYH7, VENTXP6, UGT2B10,
RP11-184J23.2, RP11-369J21.13, ANKRD62P1, TDH, OR56B4, RNF186, AC114737.3, RP11-182J1.14, FAM151A, RP11-702H23.2, DPYS, RP11-346M5.1, RP11-322N21.2, RP11-123K3.4, HMGN2P28, AL365273.1, IMPA1P1, GPR146, TSSK2, VPS11, PDE4DIPP4, RP4-665N4.4, HMGN2P38, RSU1P3, RP11-505K9.4,
CYP4F25P, IGHE, TSSK1B, RP11-23J9.6, GCSHP3, CDRT15, DEFB109A, PFN1P3, GKN3P, PLGLB2, RP11-686G8.1, TUBA3E, SMIM10L2B, PFN1P6, ULK4P2, RP11-986G18.3, AC007875.2, ACKR5, PCBP2P1, PFN1P8, ZNF705A, RP11-576N17.3, RP11-1305N21.3, AC005041.11, CR848007.2,
RP11-551L14.8, ZNF512, HCG27, NCAPGP2, RP11-440I14.4, RP11-1280N14.3, MRPS6P2, RPL23AP51, ADAM21, RPS21P4, FOXS1, AC027682.1, CSPG4P13, AC018735.1, RAB44, AP005242.1, C5orf67, CLCP1, TRGV1, WASHC2FP, RNASE2, RP11-74M13.5, C3orf85, RP11-250H24.2, AC243587.1,
HMGN2P5, RP4-614O4.11, RP11-340E6.1, CH17-385C13.2, DEFB109D, CASP1P2, IRF5P1, CELF6, RBBP4P2, SNX18P26, AC007389.1, RP11-795F19.5, DPPA2P3, ANKRD20A17P, ZDHHC4P1, HSD3BP5, HMGN2P15, CADM3, CLEC19A, BMS1P4, GLUD1P6, RP11-342A23.1, SMURF2P1, HMGN2P35, ENDOU,
SIGLEC10, RP11-322E11.6, RP11-404P21.9, RP11-697N18.3, CTC-527H23.1, RP11-213G2.1, AC010547.9, RNASE3, RP11-392E22.5, CYP4F60P, AC144568.4, PRR13P1, AC023908.1, UGT2B17, BTNL10P, ENPP7P1, CTD-2547E10.6, OR2A4, OR56A7P, BPIFA4P, CDRT15P1, NUTF2P3, UBE2Q2P11, TMED11P, RP11-192I24.1,
TAS2R12P, BPIFB9P, AC025263.3, RP11-50E11.2, OR2C3, RP3-465N24.5, TNNI3K, RP11-73B2.6, ULK4P1, RP11-474N8.9, AC005822.1, CCND2P1, CSNK2A3, RP11-360D2.1, ANKRD18CP, CTB-161M19.2, MT1DP, FAM91A3P, ENPP7P14, PGAM2, TMED6, RNASE7, FAM91A1, PCBP2, HMGB3P20
